Disease: Uni- and bilateral multifocal epileptiform discharges
Species: Homo sapiens
Database: DisGeNET, all sources
UMLS: C4023484
Class: Finding

Score 0.1 to 0.3 (14):
- GNAO1 (G protein subunit alpha o1)
- KCNA1 (potassium voltage-gated channel subfamily A member 1)
- NEUROD2 (neuronal differentiation 2)
- SCN2A (sodium voltage-gated channel alpha subunit 2)
- CDKL5 (cyclin dependent kinase like 5)
- STXBP1 (syntaxin binding protein 1)
- CASK (calcium/calmodulin dependent serine protein kinase)
- PIGQ (phosphatidylinositol glycan anchor biosynthesis class Q)
- PNKP (polynucleotide kinase 3'-phosphatase)
- PIGP (phosphatidylinositol glycan anchor biosynthesis class P)
- SLC25A22 (solute carrier family 25 member 22)
- TRIM8 (tripartite motif containing 8)
- SIK1 (salt inducible kinase 1)
- ARX (aristaless related homeobox)
